# Muscle - Skeletal Female 60-69

Organism: Homo sapiens
Source: Enrichr library GTEx Tissues V8 2023
Set type: genes expressed above or below average in a tissue or tissue sample
Resource: https://gtexportal.org/home/

Up-regulated or higher (100):
ABLIM2 ACTN2 ALPK3 AMPD1 ANKRD23 ASB16 ASB8 BEST3 BIN1 BTBD1 C10orf71 CACNA1S CACNG1 CACNG6 CALML6 CAND2 CAP2 CAPN3 CAV3 CHMP1B CHRNA1 CHRNA10 CHRNB1 CLCN1 CLTCL1
CMYA5 CORO6 DCAF6 EEF1A2 EGLN1 EYA4 FEM1A FHL3 FXR1 GAMT GMPR IP6K3 ITIH6 JPH1 JSRP1 KCNA7 KCNJ11 KLHL30 KLHL40 KLHL41 LBX1 LMOD3 MACROD1 MAMSTR MAPK12
MYBPC1 MYF6 MYLK2 MYO18B MYOZ1 MYPN NEB OBSCN OPTN PCNT PDE4DIP PDLIM3 PFKM PHKG1 PITX3 PRKCQ PROB1 PYGM RAD23A RAPSN RBM24 RNF123 RPL3L RYR1 SGCA
SH3BGR SIX1 SIX4 SLC29A2 SMTNL1 SMTNL2 SPTB SRPK3 STAC3 SYPL2 TBX15 TMOD4 TNNC1 TNNI1 TNNT1 TRIM54 TRIM72 TTN TXLNB UBAC1 USO1 USP13 USP54 USP6 YBX3
